MMP17 (Homo sapiens): relations recorded in curated interaction databases

MMP17 interacts with LRP1 (HPRD) [PMID 14645246]; MMP2 (HPRD) [PMID 10551873]; PRNP (BioGRID) [PMID 36543142]; TNF (HPRD) [PMID 10799478]; TOP3B (BioGRID) [PMID 35748872]; TRIM25 (BioGRID) [PMID 29117863].